Organism: Homo sapiens
Source: miEAA, miRPathDB Reactome mature

microRNAs (5):
hsa-miR-331-3p hsa-miR-1246 hsa-miR-4539 hsa-miR-3922-5p hsa-miR-1296-5p

microRNA set: PKA activation
